FAM120B
Homo sapiens, miEAA, miRTarBase mature

microRNAs (6):
- hsa-miR-335-5p
- hsa-miR-4433a-3p
- hsa-miR-6744-5p
- hsa-miR-6768-5p
- hsa-miR-6846-3p
- hsa-miR-6859-3p
